long-chain fatty acid transport
Xenopus tropicalis, Gene Ontology annotations

The directed movement of a long-chain fatty acid into, out of or within a cell, or between cells, by means of some agent such as a transporter or pore. A long-chain fatty acid has an aliphatic tail containing 13 to 22 carbons.

Identifier: GO:0015909
Parent terms: is a fatty acid transport
Child terms with annotated genes: long-chain fatty acid import into peroxisome (4); long-chain fatty acid import into cell (6); arachidonate transport (11)
Aspect: biological process
Evidence codes: IBA biological aspect of ancestor; IEA electronic annotation

Genes annotated directly (3):
- cpt1b (carnitine palmitoyltransferase 1B): involved in, IBA
- cpt2 (carnitine palmitoyltransferase 2): acts upstream of or within, IEA
- fabp3 (fatty acid binding protein 3): involved in, IBA

Further genes annotated to more specific terms (21):
abcd1, abcd2, abcd3, abcd4, cd36, cd36l, LOC116407702, LOC116407767, oc90, pla2g12a, pla2g12b, pla2g1b, pla2g1bl, pla2g2d, pla2g2e, pla2g3, proca1, slc27a2, slc27a3, slc27a4, slc27a6
